Organism: Danio rerio
Source: Alliance of Genome Resources disease annotations
Evidence codes: IEA electronic annotation

Associated genes (1):
- hspb1 (heat shock protein family B (small) member 1): implicated via orthology, IEA based on HSPB1 (Hsa)

Disease: autosomal dominant distal hereditary motor neuronopathy 3
An autosomal dominant distal hereditary motor neuronopathy that has material basis in heterozygous mutation in the gene encoding heat-shock 27-kD protein-1 (HSPB1) on chromosome 7q11.23.
Identifier: DOID:0111207
Synonyms: DHMN2B; distal hereditary motor neuronopathy, Harding type IIB; distal hereditary motor neuronopathy type 2B; distal hereditary motor neuropathy, Harding type IIB; distal hereditary motor neuropathy type 2B; distal hereditary motor neuropathy, type IIB
Parent terms: is a autosomal dominant distal hereditary motor neuronopathy
